Relations of Homo sapiens H4C4 in curated interaction databases, through Pathway Commons (part 1 of 3)

H4C4 interacts with AAAS (BioGRID) [PMID 30804502]; AAR2 (BioGRID) [PMID 28515276]; AATF (BioGRID) [PMID 30804502, 31363146]; ABCC1 (BioGRID) [PMID 30804502]; ABCF2 (BioGRID) [PMID 30804502]; ABRAXAS1 (BioGRID) [PMID 30804502]; ACACB (IntAct/BioGRID) [PMID 28514442]; ACD (BioGRID) [PMID 30804502]; ACE (IntAct) [PMID 24502978]; ACE2 (BioGRID) [PMID 36057605]; ACIN1 (BioGRID) [PMID 30804502]; ACOT7 (IntAct) [PMID 24502978]; ACSBG1 (IntAct) [PMID 24502978]; ACSL3 (BioGRID) [PMID 30804502]; ACTA1 (BioGRID) [PMID 30804502]; ACTB (BioGRID) [PMID 30804502]; ACTG1 (BioGRID) [PMID 23160995, 30804502]; ACTL6A (BioGRID) [PMID 30804502]; ACTL8 (BioGRID) [PMID 30804502]; ACTN2 (IntAct/BioGRID) [PMID 25910212]; ACTR5 (IntAct/BioGRID) [PMID 27248496, 29643506, 30804502]; ACTR6 (BioGRID) [PMID 30804502]; ACTR8 (BioGRID) [PMID 27248496, 30804502]; ADAR (BioGRID) [PMID 30804502]; ADIPOQ (BIND) [PMID 15688037].
H4C4 interacts with ADNP (BioGRID) [PMID 30804502]; AFG1L (BIND) [PMID 15688035]; AFG2A (BioGRID) [PMID 30804502]; AFG2B (BioGRID) [PMID 30804502]; AFG3L2 (BioGRID) [PMID 30804502]; AGPAT2 (BioGRID) [PMID 30804502]; AGR2 (BioGRID) [PMID 30575818]; AHCTF1 (BioGRID) [PMID 30804502]; AHCYL1 (BioGRID) [PMID 35831314]; AHDC1 (BioGRID) [PMID 30804502]; AHNAK (BioGRID) [PMID 27248496, 30804502]; AHSA1 (IntAct) [PMID 24502978]; AIMP1 (BioGRID) [PMID 27248496]; AIMP2 (BioGRID) [PMID 30804502]; AKAP12 (BIND) [PMID 15688035]; AKAP8 (BioGRID) [PMID 30804502]; AKTIP (BioGRID) [PMID 27512140]; ALDH8A1 (BIND) [PMID 15688035]; ALYREF (BioGRID) [PMID 30804502]; ANAPC1 (BioGRID) [PMID 27248496, 30804502]; ANAPC10 (BioGRID) [PMID 30804502]; ANAPC15 (BioGRID) [PMID 30804502]; ANAPC16 (BioGRID) [PMID 30804502]; ANAPC2 (BioGRID) [PMID 30804502]; ANAPC5 (BioGRID) [PMID 30804502].
H4C4 interacts with ANAPC7 (BioGRID) [PMID 27248496, 30804502]; ANKRD11 (BioGRID) [PMID 30804502]; ANLN (BioGRID) [PMID 31586073]; ANP32A (BioGRID) [PMID 11163245, 15136563]; ANP32B (BioGRID) [PMID 18039846]; ANP32E (IntAct/BioGRID) [PMID 24463511, 27248496]; ANXA2 (BioGRID) [PMID 30804502]; AP2A1 (BioGRID) [PMID 30804502]; AP3B1 (BioGRID) [PMID 27248496]; APOBEC3C (BioGRID) [PMID 27248496]; APP (BioGRID) [PMID 21832049]; APTX (BioGRID) [PMID 30804502]; AR (BioGRID) [PMID 32814769]; ARAF (BioGRID) [PMID 29777862]; ARFIP1 (BioGRID) [PMID 22863883]; ARGLU1 (BioGRID) [PMID 30804502]; ARHGAP11A (BioGRID) [PMID 30804502]; ARHGAP24 (BioGRID) [PMID 36168627]; ARID1A (BioGRID) [PMID 27248496, 30804502]; ARID2 (BioGRID) [PMID 27248496]; ARID4A (BioGRID) [PMID 22247551, 30804502]; ARID4B (BioGRID) [PMID 30804502]; ARID5B (BioGRID) [PMID 30804502]; ARIH2 (BioGRID) [PMID 31253590]; ARL2 (BioGRID) [PMID 35844135].
H4C4 interacts with ARL6IP4 (BioGRID) [PMID 30804502]; ARL6IP6 (BioGRID) [PMID 30804502]; ARMC12 (BioGRID) [PMID 30026490]; ARNT (BioGRID) [PMID 30804502]; ARPC4 (BIND) [PMID 15688037]; ARRB1 (IntAct/BioGRID) [PMID 17620599]; ASB16 (BioGRID) [PMID 24337577]; ASB9 (BioGRID) [PMID 24337577]; ASF1A (BIND/IntAct/DIP/BioGRID) [PMID 15664198, 19862764, 20393127, 21724829, 22407294, 23075851 and 8 more]; ASF1B (IntAct/DIP/BioGRID) [PMID 20953179, 23075851, 24981860, 26167883, 28514442, 33961781 and 1 more]; ASH2L (BioGRID) [PMID 27248496, 30804502]; ASPH (BioGRID) [PMID 30804502]; ASXL1 (BioGRID) [PMID 36180891]; ASXL2 (BioGRID) [PMID 11742995, 17925393, 23431171, 26625199, 30804502, 36180891]; ASXL3 (BioGRID) [PMID 36180891]; ATAD2 (IntAct/BioGRID) [PMID 20855524, 24502978]; ATAD3A (BioGRID) [PMID 30804502]; ATAD5 (BioGRID) [PMID 27248496, 30804502]; ATF1 (BioGRID) [PMID 25192599, 30804502]; ATF2 (BioGRID) [PMID 30804502]; ATF3 (BioGRID) [PMID 30804502]; ATF7 (BioGRID) [PMID 30804502]; ATG5 (BioGRID) [PMID 33024031]; ATOH1 (IntAct) [PMID 25490446]; ATP1A1 (BioGRID) [PMID 27248496].
H4C4 interacts with ATP1A2 (IntAct/BioGRID) [PMID 28514442]; ATP1A4 (IntAct/BioGRID) [PMID 28514442]; ATP2A1 (IntAct/BioGRID) [PMID 28514442]; ATP2A2 (BioGRID) [PMID 30804502]; ATP5F1A (BioGRID) [PMID 30804502]; ATP5F1B (BioGRID) [PMID 30804502]; ATP5F1C (BioGRID) [PMID 30804502]; ATP5F1D (BioGRID) [PMID 30804502]; ATP5PD (BioGRID) [PMID 30804502]; ATP5PF (BioGRID) [PMID 30804502]; ATP5PO (BIND/BioGRID) [PMID 15345777, 30804502]; ATR (BioGRID) [PMID 30804502]; ATRX (IntAct/BioGRID) [PMID 23329831, 28514442, 30804502, 33961781]; ATXN7L2 (BioGRID) [PMID 30804502]; ATXN7L3 (BioGRID) [PMID 30804502]; AUP1 (BioGRID) [PMID 30804502]; AURKA (BioGRID) [PMID 30804502]; AURKB (BioGRID) [PMID 31586073]; BABAM1 (BioGRID) [PMID 30804502]; BABAM2 (BioGRID) [PMID 30804502]; BACH1 (BioGRID) [PMID 30804502]; BAG1 (BioGRID) [PMID 34428256]; BAG2 (BioGRID) [PMID 30804502]; BAGE3 (BIND) [PMID 15345777]; BANF1 (BioGRID) [PMID 30804502].
H4C4 interacts with BANP (BioGRID) [PMID 30804502]; BAP1 (BioGRID) [PMID 30804502, 35446349]; BARD1 (BioGRID) [PMID 30804502]; BASP1 (BioGRID) [PMID 27248496]; BAZ1A (BioGRID) [PMID 25533843, 27248496, 30804502]; BAZ1B (BioGRID) [PMID 30804502]; BAZ2A (BioGRID) [PMID 16085498, 30804502]; BAZ2B (BioGRID) [PMID 30804502]; BBX (BioGRID) [PMID 30804502]; BCAS2 (BioGRID) [PMID 30804502]; BCLAF1 (BioGRID) [PMID 30804502]; BCOR (BioGRID) [PMID 30804502]; BCORL1 (BioGRID) [PMID 30804502]; BEND3 (BioGRID) [PMID 30804502]; BHLHE40 (BioGRID) [PMID 30804502]; BIRC3 (BioGRID) [PMID 30948266]; BLM (BioGRID) [PMID 30804502]; BMAL1 (BioGRID) [PMID 30804502]; BMI1 (IntAct/BioGRID) [PMID 20601937, 24457600]; BPTF (IntAct/BioGRID) [PMID 21596426, 30804502]; BRCA1 (IntAct/BioGRID) [PMID 16628214, 30804502]; BRCC3 (BioGRID) [PMID 30804502]; BRD2 (BIND/IntAct/BioGRID) [PMID 14731392, 15688035, 17148447, 19766566, 20709061, 27248496 and 2 more]; BRD3 (BioGRID) [PMID 27248496, 30554943, 30804502]; BRD4 (IntAct/DIP/BioGRID) [PMID 12840145, 18500820, 19766566, 24361270, 24525235, 27248496 and 4 more].
H4C4 interacts with BRD7 (IntAct/BioGRID) [PMID 12489984, 27248496]; BRD8 (IntAct/BioGRID) [PMID 24463511, 30804502]; BRIX1 (BioGRID) [PMID 30804502]; BRMS1 (BioGRID) [PMID 30804502]; BRMS1L (BioGRID) [PMID 27248496, 30804502]; BRPF1 (IntAct) [PMID 25281266]; BRWD1 (BIND) [PMID 15345777]; BRWD3 (BioGRID) [PMID 31753913]; BTF3 (BioGRID) [PMID 33644029]; BTRC (BioGRID) [PMID 36199071]; BUB3 (BioGRID) [PMID 30804502]; BUD31 (BioGRID) [PMID 30804502]; C12orf43 (BioGRID) [PMID 30804502]; C14orf93 (BioGRID) [PMID 30804502]; C16orf87 (BioGRID) [PMID 30804502]; C17orf49 (BioGRID) [PMID 30804502]; C19orf53 (BioGRID) [PMID 30804502]; C1orf174 (BioGRID) [PMID 30804502]; C7orf50 (BioGRID) [PMID 30804502]; CABIN1 (BioGRID) [PMID 30804502]; CACNB3 (BIND) [PMID 15616580]; CACTIN (BioGRID) [PMID 30804502]; CAGE1 (BIND) [PMID 15688035]; CALM1 (BioGRID) [PMID 27248496, 30804502]; CALM2 (BioGRID) [PMID 27248496, 30804502].
H4C4 interacts with CALM3 (BioGRID) [PMID 27248496, 30804502]; CALR (BioGRID) [PMID 35831314]; CAMK2A (IntAct/BioGRID) [PMID 31980649]; CAMK2D (BioGRID) [PMID 27248496]; CAND1 (BioGRID) [PMID 21145461]; CARS1 (BioGRID) [PMID 22863883]; CASP8AP2 (BioGRID) [PMID 30804502]; CASZ1 (BioGRID) [PMID 30804502]; CBL (BioGRID) [PMID 36470425]; CBLL1 (BioGRID) [PMID 30804502]; CBX1 (IntAct/BioGRID) [PMID 21888893, 24981860, 27248496]; CBX2 (IntAct/BioGRID) [PMID 21282530]; CBX3 (IntAct/DIP/BioGRID) [PMID 14578449, 21531907, 21888893, 24981860, 27248496, 30804502]; CBX4 (BioGRID) [PMID 21282530, 30804502]; CBX5 (IntAct/DIP/BioGRID) [PMID 11336697, 15306854, 18404153, 21531907, 21888893, 24981860 and 3 more]; CBX6 (IntAct) [PMID 21282530]; CBX7 (BioGRID) [PMID 16537902]; CBX8 (IntAct/DIP/BioGRID) [PMID 21282530, 21531907, 30804502]; CCAR1 (BioGRID) [PMID 30804502]; CCAT1 (BioGRID) [PMID 34431227]; CCDC12 (BioGRID) [PMID 30804502]; CCDC14 (BIND) [PMID 15688037]; CCDC8 (BioGRID) [PMID 24711643]; CCDC86 (BioGRID) [PMID 27248496, 30804502]; CCN2 (BIND) [PMID 15688035].
H4C4 interacts with CCNA2 (BIND) [PMID 15616580]; CCNB2 (BioGRID) [PMID 30804502]; CCND2 (BIND) [PMID 15616580]; CCNF (BioGRID) [PMID 33729478, 36114006]; CCT2 (BioGRID) [PMID 27248496]; CD247 (IntAct) [PMID 24502978]; CD2BP2 (BioGRID) [PMID 30804502]; CDAN1 (BioGRID) [PMID 24981860]; CDC16 (BioGRID) [PMID 27248496, 30804502]; CDC23 (BioGRID) [PMID 27248496, 30804502]; CDC26 (BioGRID) [PMID 30804502]; CDC27 (BioGRID) [PMID 30804502]; CDC40 (BioGRID) [PMID 30804502]; CDC5L (BioGRID) [PMID 30804502]; CDC6 (BioGRID) [PMID 30804502]; CDC73 (BioGRID) [PMID 30804502]; CDCA2 (BioGRID) [PMID 30804502]; CDCA3 (BIND) [PMID 15616580]; CDCA5 (BioGRID) [PMID 30804502]; CDCA7L (BioGRID) [PMID 30804502]; CDK1 (BioGRID) [PMID 21840486]; CDK13 (BioGRID) [PMID 30804502]; CDK2 (BioGRID) [PMID 21840486]; CDK2AP1 (BioGRID) [PMID 30804502]; CDK4 (BIND) [PMID 15616580].
H4C4 interacts with CDK5RAP2 (BioGRID) [PMID 29162697]; CDK7 (BioGRID) [PMID 36042349]; CDK9 (BioGRID) [PMID 26209609]; CDKAL1 (BioGRID) [PMID 30804502]; CDKN1A (BIND) [PMID 15688035, 15710329, 15765097]; CDKN1B (BIND) [PMID 15616580]; CDY2A (IntAct/BioGRID) [PMID 24981860]; CDY2B (IntAct/BioGRID) [PMID 24981860]; CDYL (BioGRID) [PMID 30804502]; CEBPA (BioGRID) [PMID 30804502]; CEBPB (BioGRID) [PMID 30804502]; CEBPD (BioGRID) [PMID 30804502]; CEBPG (BioGRID) [PMID 30804502]; CEBPZ (BioGRID) [PMID 30804502]; CELF1 (BioGRID) [PMID 27248496, 30804502]; CENPA (IntAct/DIP/BioGRID) [PMID 15009096, 16622419, 19410544, 20080577, 20739937, 21478274 and 5 more]; CENPE (BIND) [PMID 15616580]; CENPF (BioGRID) [PMID 30804502]; CENPQ (IntAct/BioGRID) [PMID 26496610]; CENPS (BioGRID) [PMID 30804502]; CENPV (BioGRID) [PMID 30804502]; CENPX (BioGRID) [PMID 30804502]; CEP250 (BioGRID) [PMID 23443559]; CEP290 (BioGRID) [PMID 30804502]; CEP57 (BioGRID) [PMID 23443559].
H4C4 interacts with CERS2 (BioGRID) [PMID 30804502]; CETN2 (BioGRID) [PMID 27248496, 30804502]; CFAP298 (BIND) [PMID 15345777]; CFAP300 (IntAct/BioGRID) [PMID 30021884]; CFLAR (IntAct) [PMID 24502978]; CFTR (IntAct) [PMID 29924966, 36012204]; CGAS (BIND) [PMID 15688035]; CHAF1A (IntAct/BioGRID) [PMID 21724829, 22228774, 24981860, 28514442, 30804502, 33961781 and 1 more]; CHAF1B (IntAct/BioGRID) [PMID 21724829, 24981860, 28514442, 30804502, 33961781, 35831314]; CHAMP1 (IntAct/BioGRID) [PMID 24981860, 27248496, 30804502]; CHCHD1 (BioGRID) [PMID 32877691]; CHD1L (BioGRID) [PMID 30804502]; CHD2 (BioGRID) [PMID 30804502]; CHD3 (BioGRID) [PMID 27248496, 28977666, 30804502]; CHD4 (BioGRID) [PMID 28977666, 30804502, 32251276, 32744500]; CHD6 (BioGRID) [PMID 30804502]; CHD7 (BioGRID) [PMID 27248496, 30804502]; CHD8 (BioGRID) [PMID 27248496]; CHD9 (BioGRID) [PMID 27248496]; CHERP (BioGRID) [PMID 30804502]; CHMP4B (BioGRID) [PMID 31586073]; CHRAC1 (BioGRID) [PMID 30804502]; CHTOP (BioGRID) [PMID 30804502]; CIC (BioGRID) [PMID 29844126, 30804502]; CIITA (BIND) [PMID 15502823].
H4C4 interacts with CIT (BioGRID) [PMID 31586073]; CITED2 (BIND) [PMID 15688035]; CIZ1 (BioGRID) [PMID 30804502]; CKAP2 (BioGRID) [PMID 30804502]; CKAP4 (BioGRID) [PMID 30804502, 34079125]; CKAP5 (BioGRID) [PMID 30804502]; CLASP2 (BIND) [PMID 15688037]; CLASRP (BioGRID) [PMID 30804502]; CLN6 (BioGRID) [PMID 30804502]; CLOCK (BioGRID) [PMID 30804502]; CLU (BIND) [PMID 15765097]; CMAS (BioGRID) [PMID 30804502]; CMTR1 (BioGRID) [PMID 30320910]; CNGB3 (BIND) [PMID 15765097]; CNOT1 (BioGRID) [PMID 27248496]; CNR1 (BIND) [PMID 15688035]; COIL (BioGRID) [PMID 30804502]; COL23A1 (IntAct/BioGRID) [PMID 30021884]; COPA (BioGRID) [PMID 30804502]; COPB1 (BioGRID) [PMID 27248496]; COPE (BioGRID) [PMID 27248496]; COPRS (IntAct/BioGRID) [PMID 18404153]; COPS2 (BioGRID) [PMID 17339334]; COPS5 (BioGRID) [PMID 21145461]; COX5A (BioGRID) [PMID 30804502].
H4C4 interacts with CPSF1 (BioGRID) [PMID 30804502]; CPSF2 (BioGRID) [PMID 27248496, 30804502]; CPSF3 (BioGRID) [PMID 30804502]; CPSF4 (BioGRID) [PMID 30804502]; CPSF7 (BioGRID) [PMID 30804502]; CPT1A (BioGRID) [PMID 30804502]; CRB2 (BioGRID) [PMID 17190600]; CREB1 (BioGRID) [PMID 30804502]; CREB3L2 (BioGRID) [PMID 30804502]; CREBBP (IntAct/DIP/BioGRID) [PMID 10097092, 11163245, 12566391, 12665567, 14720327, 15005629 and 4 more]; CREM (BioGRID) [PMID 30804502]; CRY1 (IntAct) [PMID 23133559]; CRYZL1 (BIND) [PMID 15345777]; CSE1L (BioGRID) [PMID 27248496]; CSTF2 (BioGRID) [PMID 30804502]; CTAG2 (BIND) [PMID 15765097]; CTBP1 (IntAct) [PMID 31041561]; CTCF (BioGRID) [PMID 30804502]; CTDP1 (BioGRID) [PMID 35831314]; CTDSPL (BIND) [PMID 15688037]; CTDSPL2 (BioGRID) [PMID 30804502]; CTNNB1 (BioGRID) [PMID 27684187]; CTNNBL1 (BioGRID) [PMID 21385873]; CTR9 (BioGRID) [PMID 30804502]; CUL1 (BioGRID) [PMID 22863883, 30804502].
H4C4 interacts with CUL2 (BioGRID) [PMID 21145461]; CUL3 (BioGRID) [PMID 21145461, 35563538]; CUL4A (BioGRID) [PMID 30804502]; CUL4B (BioGRID) [PMID 28225217]; CUL5 (BioGRID) [PMID 21145461]; CUL7 (BioGRID) [PMID 24711643]; CUL9 (BioGRID) [PMID 33705438]; CUX1 (BioGRID) [PMID 27248496, 30804502]; CWC15 (BioGRID) [PMID 30804502]; CXCL10 (BIND) [PMID 15616580]; CXCL8 (BIND) [PMID 15616580]; CXXC1 (BioGRID) [PMID 18082152, 30804502]; CXXC5 (BioGRID) [PMID 30804502]; CYLD (BioGRID) [PMID 27591049]; CYP17A1 (IntAct) [PMID 22927646]; DAG1 (IntAct) [PMID 30914516]; DAXX (IntAct/DIP/BioGRID) [PMID 12140263, 19862764, 21724829, 23075851, 23142979, 24981860 and 6 more]; DBN1 (BioGRID) [PMID 27248496]; DCLRE1A (BioGRID) [PMID 30804502]; DCLRE1B (BioGRID) [PMID 30804502]; DCN (BIND) [PMID 15616580]; DCTN1 (BioGRID) [PMID 27248496]; DDA1 (BioGRID) [PMID 37689310]; DDB1 (IntAct/BioGRID) [PMID 27248496, 30804502, 31142837]; DDB2 (IntAct/BioGRID) [PMID 27248496, 30804502, 31142837].
H4C4 interacts with DDOST (BioGRID) [PMID 30804502]; DDRGK1 (BioGRID) [PMID 32807901]; DDX1 (BioGRID) [PMID 27248496]; DDX11 (BIND) [PMID 15616580]; DDX17 (BioGRID) [PMID 30804502]; DDX18 (BioGRID) [PMID 30804502]; DDX21 (BioGRID) [PMID 30804502]; DDX23 (BioGRID) [PMID 30804502]; DDX24 (BioGRID) [PMID 27248496, 30804502, 35864588]; DDX39B (BioGRID) [PMID 30804502]; DDX3X (IntAct/BioGRID) [PMID 22810585, 30804502]; DDX41 (BioGRID) [PMID 30804502]; DDX42 (BioGRID) [PMID 30804502]; DDX46 (BioGRID) [PMID 30804502]; DDX47 (BioGRID) [PMID 30804502]; DDX5 (BioGRID) [PMID 30804502]; DDX50 (BioGRID) [PMID 30804502]; DDX51 (BioGRID) [PMID 30804502]; DDX52 (BioGRID) [PMID 27248496, 30804502]; DDX54 (BioGRID) [PMID 30804502]; DDX56 (BioGRID) [PMID 30804502]; DEAF1 (BioGRID) [PMID 30804502]; DEK (IntAct/BioGRID) [PMID 12140263, 16696975, 30804502]; DENND3 (IntAct/BioGRID) [PMID 30021884]; DENND6A (BioGRID) [PMID 34079125].
H4C4 interacts with DENR (BioGRID) [PMID 27248496]; DERL1 (BioGRID) [PMID 28137758, 30804502]; DHCR24 (BioGRID) [PMID 30804502]; DHFR2 (BioGRID) [PMID 34079125]; DHX15 (BioGRID) [PMID 30804502]; DHX33 (BioGRID) [PMID 30804502]; DHX38 (BioGRID) [PMID 30804502]; DHX8 (BioGRID) [PMID 30804502]; DHX9 (IntAct/BioGRID) [PMID 24502978, 27248496, 30804502]; DIDO1 (BioGRID) [PMID 30804502]; DKC1 (BioGRID) [PMID 27248496, 30804502]; DLGAP5 (BioGRID) [PMID 30804502]; DMAP1 (IntAct/BioGRID) [PMID 24463511, 30804502]; DNAJA1 (BioGRID) [PMID 27248496, 30804502]; DNAJA2 (IntAct/BioGRID) [PMID 19862764, 27248496, 30804502]; DNAJA3 (BioGRID) [PMID 30804502]; DNAJC1 (BioGRID) [PMID 30804502]; DNAJC19 (BioGRID) [PMID 30804502]; DNAJC28 (BIND) [PMID 15345777]; DNAJC9 (BioGRID) [PMID 19862764, 27248496, 30804502, 33957083, 35271311]; DNASE1L3 (IntAct) [PMID 24502978]; DNHD1 (IntAct) [PMID 24502978]; DNM2 (BioGRID) [PMID 27248496]; DNMT1 (IntAct/BioGRID) [PMID 30021884, 30804502]; DNMT3L (BioGRID) [PMID 17687327].
H4C4 interacts with DNTTIP1 (BioGRID) [PMID 30804502]; DNTTIP2 (BioGRID) [PMID 12786946, 30804502]; DOCK5 (BioGRID) [PMID 30804502]; DPF2 (BioGRID) [PMID 28533407, 29429572]; DPF3 (IntAct) [PMID 18765789]; DPM1 (BioGRID) [PMID 30804502]; DPY30 (BioGRID) [PMID 27248496, 30804502]; DR1 (BioGRID) [PMID 30804502]; DSCAM (BIND) [PMID 15345777]; DSP (BioGRID) [PMID 30804502]; DST (BioGRID) [PMID 30804502]; DTX2 (IntAct/BioGRID) [PMID 30021884]; DTX3L (BioGRID) [PMID 19818714]; DYNC1I2 (BioGRID) [PMID 27248496]; DYNLL1 (BioGRID) [PMID 30804502]; DYRK1A (BioGRID) [PMID 10644696]; E2F6 (BioGRID) [PMID 30804502]; E4F1 (BioGRID) [PMID 30804502]; EBAG9 (BIND) [PMID 15765097]; EBNA1BP2 (BioGRID) [PMID 30804502]; ECT2 (BioGRID) [PMID 31586073]; EDC4 (BioGRID) [PMID 27248496]; EEA1 (BioGRID) [PMID 27248496]; EED (BioGRID) [PMID 24457600, 30804502]; EEF1A1 (BIND) [PMID 15688035].
H4C4 interacts with EEF1E1 (BioGRID) [PMID 30804502]; EEF1G (IntAct) [PMID 24502978]; EFTUD2 (BioGRID) [PMID 28515276, 30804502]; EGFR (IntAct) [PMID 24189400]; EHMT1 (BioGRID) [PMID 30804502, 33961781]; EHMT2 (BioGRID) [PMID 30804502, 33961781]; EI24 (BioGRID) [PMID 30804502]; EID1 (BioGRID) [PMID 11964378]; EIF3E (BioGRID) [PMID 27248496]; EIF3L (BioGRID) [PMID 35831314]; EIF4A3 (IntAct/BioGRID) [PMID 23084401, 27248496, 30804502]; EIF4B (BioGRID) [PMID 29228324]; EIF4G2 (BioGRID) [PMID 30804502]; EIF5A (IntAct) [PMID 24502978]; EIF6 (BioGRID) [PMID 30804502]; ELAVL1 (BioGRID) [PMID 30804502]; ELF2 (BioGRID) [PMID 30804502]; ELF4 (BioGRID) [PMID 30804502]; ELK4 (IntAct/BioGRID) [PMID 31980649]; ELOB (BioGRID) [PMID 30804502]; ELOC (BioGRID) [PMID 30804502]; ELOVL1 (BioGRID) [PMID 30804502]; ELP3 (BioGRID) [PMID 11818576]; EMD (BioGRID) [PMID 30804502]; EME1 (BioGRID) [PMID 30804502].
H4C4 interacts with EMSY (BioGRID) [PMID 30804502]; EMX2 (IntAct/BioGRID) [PMID 30021884]; ENO2 (BIND) [PMID 15616580]; ENPP2 (BIND) [PMID 15765097]; ENY2 (BioGRID) [PMID 30804502]; EP300 (BIND/BioGRID) [PMID 8945521, 10607594, 11163245, 11689053, 11689448, 11691934 and 33 more]; EP400 (IntAct/BioGRID) [PMID 24463511, 27248496, 30804502]; EPB41L2 (BioGRID) [PMID 27248496]; EPC1 (IntAct/BioGRID) [PMID 24463511, 30804502]; EPC2 (IntAct/BioGRID) [PMID 24463511, 30804502]; EPHA3 (BIND) [PMID 15688037]; EPN1 (BioGRID) [PMID 35271311]; EPOP (BioGRID) [PMID 30804502]; EPPK1 (BioGRID) [PMID 27248496]; EPRS1 (BioGRID) [PMID 27248496, 30804502]; EPS15 (BioGRID) [PMID 19380743]; ERC1 (BIND) [PMID 15616580]; ERCC6 (BioGRID) [PMID 11003660]; ERF (BioGRID) [PMID 30804502]; ERH (BioGRID) [PMID 27248496, 30804502]; ESCO1 (BioGRID) [PMID 30804502]; ESR2 (IntAct/BioGRID) [PMID 21182203, 21951318]; ESYT2 (BioGRID) [PMID 30804502]; ETAA1 (IntAct/BioGRID) [PMID 26496610]; EVA1C (BIND) [PMID 15345777].
H4C4 interacts with EWSR1 (IntAct/BioGRID) [PMID 24502978, 30804502]; EXO1 (BioGRID) [PMID 30804502, 32966758]; EXOC2 (BioGRID) [PMID 27248496]; EXOC3 (BioGRID) [PMID 27248496]; EXOC4 (BioGRID) [PMID 27248496]; EXOC7 (BioGRID) [PMID 27248496]; EXOSC1 (BioGRID) [PMID 30804502]; EXOSC10 (BioGRID) [PMID 30804502]; EXOSC2 (BioGRID) [PMID 30804502]; EXOSC3 (BioGRID) [PMID 30804502]; EXOSC4 (BioGRID) [PMID 30804502]; EXOSC6 (BioGRID) [PMID 30804502]; EXT1 (BIND) [PMID 15765097]; EYA4 (BioGRID) [PMID 30804502]; EZH2 (BioGRID) [PMID 24457600, 27248496, 30804502, 36517590]; EZR (BIND) [PMID 15688035]; FA2H (BioGRID) [PMID 30804502]; FAAP24 (BioGRID) [PMID 30804502]; FADS1 (BioGRID) [PMID 30804502]; FAF1 (BioGRID) [PMID 22863883]; FANCA (BioGRID) [PMID 30804502]; FANCD2 (BioGRID) [PMID 22828868, 31180492]; FANCM (BioGRID) [PMID 30804502]; FAU (BioGRID) [PMID 30804502]; FBL (BioGRID) [PMID 27248496, 30804502].
H4C4 interacts with FBP1 (BioGRID) [PMID 32041737]; FBXL6 (BioGRID) [PMID 30804502]; FBXO11 (BioGRID) [PMID 30804502]; FBXO28 (BioGRID) [PMID 30804502]; FBXO6 (BioGRID) [PMID 22268729]; FBXO8 (BIND) [PMID 15616580]; FBXW7 (BioGRID) [PMID 33658012]; FEN1 (DIP) [PMID 26751069]; FGF2 (BIND) [PMID 15616580]; FGFR1 (BIND) [PMID 15765097]; FH (IntAct/DIP/BioGRID) [PMID 26237645]; FHIT (BIND) [PMID 15688037]; FHL2 (BioGRID) [PMID 30804502]; FIP1L1 (BioGRID) [PMID 30804502]; FIZ1 (BioGRID) [PMID 30804502]; FKBP11 (BioGRID) [PMID 30804502]; FKBP14 (IntAct/BioGRID) [PMID 19862764]; FLYWCH1 (BioGRID) [PMID 30804502]; FMR1 (BioGRID) [PMID 30804502]; FN1 (BioGRID) [PMID 19738201]; FNBP4 (BioGRID) [PMID 30804502]; FNDC3A (BioGRID) [PMID 32963011]; FOLR1 (BioGRID) [PMID 34185411]; FOS (BioGRID) [PMID 30804502]; FOSL1 (BioGRID) [PMID 30804502].
H4C4 interacts with FOSL2 (BioGRID) [PMID 30804502]; FOXC1 (BioGRID) [PMID 30804502]; FOXK1 (BioGRID) [PMID 30804502]; FOXK2 (BioGRID) [PMID 30804502]; FOXL2 (BioGRID) [PMID 30804502]; FOXO1 (BioGRID) [PMID 36964488]; FOXO3 (BIND) [PMID 15688035]; FOXP4 (BIND) [PMID 15688035]; FRG1 (BioGRID) [PMID 30804502]; FTSJ3 (BioGRID) [PMID 30804502]; FUBP3 (BioGRID) [PMID 30804502]; FUS (IntAct/BioGRID) [PMID 25192599, 27460707, 30804502]; FYTTD1 (BioGRID) [PMID 30804502]; G2E3 (BioGRID) [PMID 30804502]; GABARAP (IntAct) [PMID 20562859]; GABARAPL1 (IntAct) [PMID 20562859]; GABARAPL2 (IntAct) [PMID 20562859]; GAP43 (BIND/BioGRID) [PMID 15688037, 33961781]; GAPDH (BIND/IntAct) [PMID 15616580, 25417112]; GAR1 (BioGRID) [PMID 30804502]; GARS1 (BioGRID) [PMID 22863883]; GART (BIND) [PMID 15345777]; GATA2 (BioGRID) [PMID 30804502]; GATA6 (BioGRID) [PMID 30804502]; GATAD1 (BioGRID) [PMID 30804502].
H4C4 interacts with GATAD2A (BioGRID) [PMID 16415179, 30804502]; GATAD2B (BioGRID) [PMID 16415179, 30804502]; GCG (BioGRID) [PMID 30713523]; GET1 (BIND) [PMID 15345777]; GFPT1 (BioGRID) [PMID 22863883]; GJA1 (BIND) [PMID 15688035]; GJB1 (BIND) [PMID 15616580]; GLDC (BioGRID) [PMID 34244482]; GLI1 (IntAct) [PMID 25490446]; GLYR1 (BioGRID) [PMID 30804502]; GNAS (BioGRID) [PMID 33961781]; GNB2 (BioGRID) [PMID 23326349]; GNL3 (BioGRID) [PMID 30804502]; GOSR1 (BioGRID) [PMID 30804502]; GPATCH1 (BioGRID) [PMID 30804502]; GPATCH4 (BioGRID) [PMID 30804502]; GPATCH8 (BioGRID) [PMID 30804502]; GPS2 (BioGRID) [PMID 30804502]; GRB2 (IntAct/BioGRID) [PMID 12577067, 19380743, 31980649]; GRWD1 (BioGRID) [PMID 30804502]; GSG1 (BIND) [PMID 15616580]; GSK3A (IntAct/BioGRID) [PMID 30824926]; GSK3B (IntAct/BioGRID) [PMID 30824926]; GSTP1 (BIND) [PMID 15765097]; GTF2E2 (BIND) [PMID 15765097].
H4C4 interacts with GTF2I (BioGRID) [PMID 27248496, 30804502]; GTF2IRD1 (BioGRID) [PMID 30804502]; GTF3C1 (BioGRID) [PMID 27248496, 30804502]; GTF3C2 (BioGRID) [PMID 30804502]; GTF3C3 (BioGRID) [PMID 27248496]; GTF3C4 (BioGRID) [PMID 27248496, 30804502]; GTF3C5 (BioGRID) [PMID 30804502]; GTPBP4 (BioGRID) [PMID 30804502]; H1-0 (BioGRID) [PMID 30804502, 35271311]; H1-1 (IntAct/BioGRID) [PMID 30021884]; H1-10 (BioGRID) [PMID 30804502]; H1-2 (IntAct/BioGRID) [PMID 27248496, 30021884, 30804502]; H1-4 (IntAct/BioGRID) [PMID 17540172, 30804502]; H1-5 (IntAct/BioGRID) [PMID 30021884, 30804502]; H1-6 (BioGRID) [PMID 30804502]; H2AC1 (IntAct) [PMID 27992841]; H2AC11 (IntAct/BioGRID) [PMID 24463511, 33961781]; H2AC12 (IntAct/DIP) [PMID 26237645, 30021884]; H2AC13 (IntAct/BioGRID) [PMID 24463511, 33961781]; H2AC14 (IntAct/BioGRID) [PMID 30021884]; H2AC15 (IntAct/BioGRID) [PMID 24463511, 33961781]; H2AC16 (IntAct/BioGRID) [PMID 24463511, 33961781]; H2AC17 (IntAct/BioGRID) [PMID 24463511, 33961781]; H2AC18 (BioGRID) [PMID 27248496]; H2AC19 (BioGRID) [PMID 27248496].
H4C4 interacts with H2AC20 (BioGRID) [PMID 8598932, 14578449, 22467210, 33961781]; H2AC21 (IntAct/BioGRID) [PMID 27248496, 30021884, 33961781]; H2AC25 (BioGRID) [PMID 30804502]; H2AC4 (IntAct/DIP/BioGRID) [PMID 20498094, 21743476, 27248496, 29643506, 30021884, 30287617 and 3 more]; H2AC6 (BIND) [PMID 15688035]; H2AC7 (IntAct/BioGRID) [PMID 27992841, 30804502]; H2AC8 (IntAct/DIP/BioGRID) [PMID 20498094, 21743476, 27248496, 29643506, 30021884, 30287617 and 3 more]; H2AX (IntAct/BioGRID) [PMID 16522924, 18285460, 20000738, 20224553, 24981860, 26095369 and 5 more]; H2AZ1 (BIND/IntAct/DIP/BioGRID) [PMID 11101893, 22493515, 24463511, 26237645, 27248496, 35271311]; H2AZ2 (IntAct/BioGRID) [PMID 24502978, 30804502]; H2BC1 (IntAct) [PMID 27992841]; H2BC10 (IntAct/DIP/BioGRID) [PMID 24463511, 26237645, 27992841, 34079125]; H2BC11 (BIND/IntAct/DIP/BioGRID) [PMID 15688035, 20498094, 21743476, 24981860, 27248496, 29643506 and 3 more]; H2BC12 (BioGRID) [PMID 27248496, 30804502]; H2BC12L (IntAct/BioGRID) [PMID 30021884]; H2BC13 (BIND/IntAct/BioGRID) [PMID 15688035, 30021884]; H2BC14 (IntAct/BioGRID) [PMID 30021884, 30804502, 35831314]; H2BC15 (BioGRID) [PMID 30804502]; H2BC17 (BioGRID) [PMID 27248496, 33961781]; H2BC18 (IntAct/BioGRID) [PMID 30021884]; H2BC20P (IntAct/BioGRID) [PMID 30021884]; H2BC21 (IntAct/BioGRID) [PMID 14578449, 30021884, 35271311]; H2BC3 (DIP/BioGRID) [PMID 25533843, 26237645, 27248496, 35938192]; H2BC4 (IntAct/DIP/BioGRID) [PMID 24463511, 26237645, 27992841, 34079125]; H2BC5 (IntAct/BioGRID) [PMID 27248496, 30021884, 30804502, 33961781].
H4C4 interacts with H2BC6 (IntAct/DIP/BioGRID) [PMID 24463511, 26237645, 27992841, 34079125]; H2BC7 (IntAct/DIP/BioGRID) [PMID 24463511, 26237645, 27992841, 34079125]; H2BC8 (IntAct/DIP/BioGRID) [PMID 24463511, 26237645, 27992841, 34079125]; H2BC9 (IntAct/BioGRID) [PMID 30021884, 30804502]; H3-3A (IntAct/DIP/BioGRID) [PMID 14718166, 21596426, 21724829, 23075851, 23142979, 24183680 and 8 more]; H3-3B (IntAct/DIP/BioGRID) [PMID 14718166, 21596426, 21724829, 23075851, 23142979, 24183680 and 8 more]; H3-4 (IntAct/DIP/BioGRID) [PMID 20498094, 20953179, 30021884]; H3-7 (BioGRID) [PMID 30021884, 33961781]; H3C1 (IntAct/DIP/BioGRID) [PMID 8598932, 12079350, 14578449, 14718166, 16622419, 18571423 and 25 more]; H3C10 (IntAct/DIP/BioGRID) [PMID 8598932, 12079350, 14578449, 14718166, 16622419, 18571423 and 25 more]; H3C11 (IntAct/DIP/BioGRID) [PMID 8598932, 12079350, 14578449, 14718166, 16622419, 18571423 and 25 more]; H3C12 (IntAct/DIP/BioGRID) [PMID 8598932, 12079350, 14578449, 14718166, 16622419, 18571423 and 25 more]; H3C13 (IntAct/DIP/BioGRID) [PMID 21596426, 23075851, 26167883, 27248496, 29104064, 30021884 and 1 more]; H3C14 (IntAct/DIP/BioGRID) [PMID 21596426, 23075851, 26167883, 27248496, 29104064, 30021884 and 1 more]; H3C15 (IntAct/DIP/BioGRID) [PMID 21596426, 23075851, 26167883, 27248496, 29104064, 30021884 and 1 more]; H3C2 (IntAct/DIP/BioGRID) [PMID 8598932, 12079350, 14578449, 14718166, 16622419, 18571423 and 25 more]; H3C3 (IntAct/DIP/BioGRID) [PMID 8598932, 12079350, 14578449, 14718166, 16622419, 18571423 and 25 more]; H3C4 (IntAct/DIP/BioGRID) [PMID 8598932, 12079350, 14578449, 14718166, 16622419, 18571423 and 25 more]; H3C6 (IntAct/DIP/BioGRID) [PMID 8598932, 12079350, 14578449, 14718166, 16622419, 18571423 and 25 more]; H3C7 (IntAct/DIP/BioGRID) [PMID 8598932, 12079350, 14578449, 14718166, 16622419, 18571423 and 25 more]; H3C8 (IntAct/DIP/BioGRID) [PMID 8598932, 12079350, 14578449, 14718166, 16622419, 18571423 and 25 more]; HADHA (BioGRID) [PMID 27248496, 30804502]; HADHB (BioGRID) [PMID 30804502]; HAT1 (IntAct/DIP/BioGRID) [PMID 9427644, 19862764, 22228774, 22615379, 28514442, 29104064 and 2 more]; HCFC1 (BioGRID) [PMID 30804502].
H4C4 interacts with HCFC2 (BioGRID) [PMID 30804502]; HDAC1 (IntAct/DIP/BioGRID) [PMID 10220385, 14578449, 21531907, 21983900, 24722339, 26496610 and 2 more]; HDAC2 (IntAct/DIP/BioGRID) [PMID 12140263, 12626569, 21531907, 24722339, 30804502, 35271311]; HDAC3 (BioGRID) [PMID 15832170, 24722339, 30804502]; HDAC4 (IntAct) [PMID 10220385]; HDAC5 (IntAct/BioGRID) [PMID 10220385, 21081666]; HDAC6 (IntAct/BioGRID) [PMID 10220385, 21090589, 35676659]; HDAC7 (BIND) [PMID 15616580]; HDAC8 (BioGRID) [PMID 10926844, 21499270]; HDAC9 (BioGRID) [PMID 12590135]; HDGF (IntAct/BioGRID) [PMID 21907836]; HDGFL2 (BioGRID) [PMID 30804502]; HEATR1 (BioGRID) [PMID 30804502]; HELLS (BioGRID) [PMID 30804502]; HELQ (IntAct/BioGRID) [PMID 24981860]; HERPUD1 (BIND) [PMID 15765097]; HERPUD2 (BioGRID) [PMID 20943666]; HES5 (IntAct) [PMID 25490446]; HES7 (BioGRID) [PMID 30804502]; HESX1 (BIND) [PMID 15688037]; HEXIM1 (BioGRID) [PMID 29845934]; HEY1 (BIND) [PMID 15765097]; HIF1A (BioGRID) [PMID 27320910, 30804502]; HIGD1A (BioGRID) [PMID 30804502]; HIRA (BioGRID) [PMID 21724829, 30804502, 33961781].